PAX7 (paired box 7)
Homo sapiens, ChEA3 tissue library, heart

Content: genes co-expressed with the factor in samples of this tissue

Co-expressed genes (300):
SIX1, MYOD1, CHRND, MSTN, MYH3, SLC8A3, PADI2, ZIC4, CALML6, MYH8, PRKAG3, KRT18P62, ARPP21, PRKCQ, MYL11, SMTNL1, SCN4A, CACNG1, PPP1R27, CACNA1S, MYH2, TMOD4, STAC3, IGFN1, MYBPC2,
MYL1, ATP2A1, MYH1, AMPD1, ITIH6, TNNC2, PPDPFL, MYF6, TNNI2, LBX1, TBX15, RYR1, CLCN1, NEB, MYBPC1, MYLK2, MYH15, LRRC30, NOS1, AGBL1, UCP3, PFKFB1, ARX, CIMIP2B, ART1,
FHL3, DUSP29, CHRNA10, ATP2B2, ALX4, SH2D1B, LRRC3B, SLC36A2, MYOZ1, MYOG, TP63, CASTOR3P, RP11-259P15.4, SLAMF6P1, PLCD4, NEURL1, SALL4P7, TMEM52, KLHL40, RP11-390M11.1, UNC13C, EN1, CA3, USP6, SIX4,
ASB5, BIN1, RP5-966M1.6, DENND2C, DDIT4L, BOLL, RP11-46I8.4, TNNT3, TMEM233, FGF6, KCNA7, ADCY2, MYOZ3, ADARB2, ANKRD23, STAG3, PA2G4P3, FBP2, HNRNPA1P66, RP11-345K20.2, CACNB1, HSPA8P6, PHKA1P1, AGMAT, RBM22P1,
KIAA0408, TNNT1, CNKSR1, ANKRD39, MYF5, RP11-730A19.5, MFSD1P1, ATP1B4, YIPF7, SLN, CCR9, BEST3, VGLL2, SNRPGP4, PAX3, JPH1, DIRAS2, RP11-1042B17.2, MYOT, RP11-18B3.3, AF121897.4, CDHR4, CLTCL1, FAM181A, PYGM,
ACTN3, ITGB6, PFKFB3, TRIM72, CASQ1, AC096664.2, CDH20, GBX1, C14orf39, RYR3, HNRNPA1P70, CXCR6, CASTOR2, RHOBTB1, AC017028.1, KRT42P, RPL18AP3, AQP4, KERA, ELOCP33, SERBP1P6, RP5-1087E8.2, HDAC4, LGR5, GNAL,
SLC38A4, RPL13AP5, CFAP100, CHAD, KRTAP9-6, RP11-497H16.5, SPATA31G1, MAP2K6, TSPYL6, CHRNG, ANGPTL7, AC096949.1, MEGF10, RPS2P46, ATP1A4, CHRNA1, KRT17P4, LRP1B, APOL5, DEPTOR, KCNT1, AC069542.1, CHRNB1, PHKA1, CAPN3,
SYCP1, KLHL33, LSMEM1, SDAD1P4, RP11-259G18.2, MYLK4, ABLIM2, AC013439.4, CCNL2P1, TACR3, CHAF1B, SETBP1, SHROOM2P1, RP11-328L11.1, CNNM3, CTD-2540L5.9, H2AZP4, PALS2, RPL18AP2, PDE4C, COMP, CECR2, PCNT, NUP210L, CTRC,
AMPD3, FLT1P1, RPS6P20, KLHL41, PKNOX2, IGHVII-28-2, IL12RB2, RPL21P122, HYAL4, ZFHX4, ASB16, RP11-486O13.5, CMBL, TMCO2, RP11-368J22.2, CDH18, DYRK1B, RP11-5N19.3, IQCN, AC009336.19, TMEM38A, AC004019.10, RAPSN, RASA4B, AL354828.2,
MAMSTR, OSBPL6, RP11-346I3.2, RNF157, BNIP3P37, ZNF423, SRY, OR10AD1, RP5-1041C10.3, CFAP107, KNOP1P4, SCRG1, MSS51, PSTPIP2, AMER3, GREM2, CLIP1, PYGO1, PSMD10P2, SERPINB7, MLXIP, MKX, MSANTD1, LAMA1, CTD-2265D6.2,
MAPK12, SRP72P2, MYOC, INSRR, RP11-2I17.1, CTD-2146O16.1, KCNK2, HOXC5, CTD-2651B20.5, P2RX6, RP11-1023L17.2, ITGAD, KCNA1, GPT2, VIM2P, UBAP1L, HOXA2, GUSBP5, AC016712.1, RBM22P2, NETO1, FBXO10, TGM5, GREB1L, TIGD4,
GALNT12, TPM2, LCE3A, ACAN, RP11-528A10.2, EGF, AC073072.1, WIPF3, EN2, RP13-198D9.4, IGHVII-44-3, RPS27P1, MRPS21P7, CCDC57, LCN8, MYMK, RP11-392A14.9, FAM184B, RASA4, MEF2C, RP11-64B16.2, ZNF396, AC008914.1, AC107081.1, MEIOC
